# regulation of branching morphogenesis of a nerve (GO:2000172)

Organism: Mus musculus
Source: miEAA, GO Annotations indirect mature

microRNAs (7):
mmu-miR-20a-5p, mmu-miR-17-5p, mmu-miR-205-5p, mmu-miR-758-3p, mmu-miR-92a-3p, mmu-miR-181a-5p, mmu-miR-182-3p
